Organism: Macaca mulatta
Source: Gene Ontology annotations
Aspect: molecular function
Evidence codes: IEA electronic annotation

Genes annotated directly (2):
- EP300 (E1A binding protein p300): enables, IEA
- KAT8 (lysine acetyltransferase 8): enables, IEA

GO term: protein propionyltransferase activity
Catalysis of the reaction: propionyl-CoA + lysine in peptide = CoA + N-propionyl-lysine-peptide.
Identifier: GO:0061920
Parent terms: is a acyltransferase activity, transferring groups other than amino-acyl groups
